Organism: Homo sapiens
Source: DSigDB
Evidence: text mining of abstracts

Genes named with it (6):
- CD4 (CD4 molecule): PMID 23898694, 23786842, 24837416, 22379972, 20488788, 21996194
- CYGB (cytoglobin): PMID 21244437, 22262919, 24086543, 21107310, 23902929, 23955884
- CYP2B6 (cytochrome P450 family 2 subfamily B member 6): PMID 22262919, 24086543, 21107310, 21127497, 22696418, 22319603
- CYP2C8 (cytochrome P450 family 2 subfamily C member 8): PMID 24475091, 24475091, 24475091, 21244437, 21244437, 23884323
- PPIG (peptidylprolyl isomerase G): PMID 21107310, 23907605, 21127497, 22173200, 23602888, 20955753
- TP53 (tumor protein p53): PMID 20979881, 20861153, 23907605, 23278893, 23602888

Compound: methoxsalen
